Organism: Homo sapiens
Source: Harmonizome dataset GAD Gene-Disease Associations
Set type: disease
Association: gene-disease associations curated from genetic association studies
Measurement: genetic association by data aggregation from genome-wide association and other genetic association studies

Genes (66):
GLI1, ATXN2, APOE, ATR, NOTCH1, KL, SLC6A13, IL6, SLC34A1, GSTT1, TGFB1, AGTR1, AGT, GSTP1, BCAS3, MAP4K5, SLC7A9, GSTM1, DUSP13B, IL1B, IL1A, HLA-B, WDR72, NOS3, MTHFR,
CYB5R3, TNF, VANGL1, UBE2Q2, PIP5K1B, UGT2B7, GCKR, HLA-DRB1, TNFRSF17, CYP17A1, WDR37, TFDP2, TMEM60, CHEK2, PPP1R15A, ERCC6, MIF, ESR1, MYH9, DAB2, IL10, NAT8, SLC22A2, CNDP1, ALMS1,
CCNH, ERN1, VEGFA, IFNG, CPS1, HLA-C, AQP2, HLA-A, ACE, VDR, DACH1, PRKAG2, IL1RN, TPP1, RRM1, CERS2

Set: chronic renal failure; kidney failure, chronic
disease cluster belonging to disease group renal (Genetic Association Database)
